Phenotype: Oral cavity bleeding
Species: Homo sapiens
Database: Human Phenotype Ontology gene annotations
Description: Recurrent or excessive bleeding from the mouth.
Identifier: HP:0030140
Synonyms: Bleeding from mouth; Oral bleeding; Oral cavity haemorrhage; Oral cavity hemorrhage; Oral haemorrhage; Oral hemorrhage
Parent terms: is a Abnormal bleeding; is a Abnormal oral physiology

Genes with this phenotype in their diseases (22):
- BCOR (BCL6 corepressor): Acute promyelocytic leukemia (ORPHA:520, occasional)
- F10 (coagulation factor X): Congenital factor X deficiency (ORPHA:328, occasional)
- F13A1 (coagulation factor XIII A chain): Congenital factor XIII deficiency (ORPHA:331, frequent)
- F13B (coagulation factor XIII B chain): Congenital factor XIII deficiency (ORPHA:331, frequent)
- F2 (coagulation factor II, thrombin): Congenital factor II deficiency (ORPHA:325, occasional)
- F5 (coagulation factor V): Congenital factor V deficiency (ORPHA:326, occasional)
- F8 (coagulation factor VIII): Severe hemophilia A (ORPHA:169802, frequent)
- FIP1L1 (factor interacting with PAPOLA and CPSF1): Acute promyelocytic leukemia (ORPHA:520, occasional)
- IRF2BP2 (interferon regulatory factor 2 binding protein 2): Acute promyelocytic leukemia (ORPHA:520, occasional)
- KIF23 (kinesin family member 23): Congenital dyserythropoietic anemia type III (ORPHA:98870, occasional)
- NABP1 (nucleic acid binding protein 1): Acute promyelocytic leukemia (ORPHA:520, occasional)
- NPM1 (nucleophosmin 1): Acute promyelocytic leukemia (ORPHA:520, occasional)
- NUMA1 (nuclear mitotic apparatus protein 1): Acute promyelocytic leukemia (ORPHA:520, occasional)
- PML (PML nuclear body scaffold): Acute promyelocytic leukemia (ORPHA:520, occasional)
- PRKAR1A (protein kinase cAMP-dependent type I regulatory subunit alpha): Acute promyelocytic leukemia (ORPHA:520, occasional)
- RACGAP1 (Rac GTPase activating protein 1): Congenital dyserythropoietic anemia type III (ORPHA:98870, occasional)
- RARA (retinoic acid receptor alpha): Acute promyelocytic leukemia (ORPHA:520, occasional)
- SERPINE1 (serpin family E member 1): Congenital plasminogen activator inhibitor type 1 deficiency (ORPHA:465, occasional)
- STAT3 (signal transducer and activator of transcription 3): Acute promyelocytic leukemia (ORPHA:520, occasional)
- STAT5B (signal transducer and activator of transcription 5B): Acute promyelocytic leukemia (ORPHA:520, occasional)
- TBL1XR1 (TBL1X/Y related 1): Acute promyelocytic leukemia (ORPHA:520, occasional)
- ZBTB16 (zinc finger and BTB domain containing 16): Acute promyelocytic leukemia (ORPHA:520, occasional)
